Organism: Homo sapiens
Source: miEAA, GO Annotations indirect mature

microRNAs (14):
- hsa-miR-26a-5p
- hsa-miR-124-3p
- hsa-miR-369-5p
- hsa-miR-93-5p
- hsa-miR-29c-5p
- hsa-miR-29c-3p
- hsa-miR-506-3p
- hsa-miR-200b-3p
- hsa-miR-29a-3p
- hsa-miR-29b-3p
- hsa-miR-148a-3p
- hsa-miR-335-5p
- hsa-miR-375-3p
- hsa-miR-200c-3p

microRNA set: DNA (cytosine-5-)-methyltransferase activity, acting on CpG substrates (GO:0051718)
